Organism: Homo sapiens
Source: DisGeNET, all sources
Class: Disease or Syndrome

Score 0.1 to 0.3 (1):
FSHB

Score below 0.1, mostly text-mined (6):
- INSL3 (insulin like 3)
- LHCGR (luteinizing hormone/choriogonadotropin receptor)
- PPARG (peroxisome proliferator activated receptor gamma)
- SRY (sex determining region Y)
- PARPBP (PARP1 binding protein)
- LINC01194 (long independently transcribed non-coding RNA 1194)

Disease: Leydig cell hyperplasia
UMLS: C0023600
